folic acid metabolic process
Sus scrofa, Gene Ontology annotations

The chemical reactions and pathways involving folic acid, pteroylglutamic acid. Folic acid is widely distributed as a member of the vitamin B complex and is essential for the synthesis of purine and pyrimidines.

Identifier: GO:0046655
Synonyms: folate metabolic process; folate metabolism; folic acid metabolism; vitamin B9 metabolic process; vitamin B9 metabolism; vitamin M metabolic process
Parent terms: is a folic acid-containing compound metabolic process; is a dicarboxylic acid metabolic process
Child terms with annotated genes: folic acid catabolic process (1)
Aspect: biological process
Evidence codes: IBA biological aspect of ancestor; IEA electronic annotation

Genes annotated directly (4):
- ALDH1L2 (aldehyde dehydrogenase 1 family member L2): involved in, IEA
- DHFR (dihydrofolate reductase): involved in, IBA
- MTHFD1 (methylenetetrahydrofolate dehydrogenase, cyclohydrolase and formyltetrahydrofolate synthetase 1): involved in, IEA
- MTRR (5-methyltetrahydrofolate-homocysteine methyltransferase reductase): involved in, IEA

Further genes annotated to more specific terms (1):
MTHFS
